GO term: chromosome passenger complex localization to kinetochore
Species: Danio rerio
Database: Gene Ontology annotations
Description: A cellular protein complex localization that acts on a chromosome passenger complex; as a result, the complex is transported to, or maintained in, a specific location at the kinetochore. A chromosome passenger complex is a protein complex that contains the BIR-domain-containing protein Survivin, Aurora B kinase, INCENP and Borealin, and coordinates various events based on its location to different structures during the course of mitosis.
Identifier: GO:0072356
Synonyms: chromosomal passenger complex localization to kinetochore; CPC complex localization to kinetochore; CPC localization to kinetochore
Parent terms: is a protein-containing complex localization; is a protein localization to kinetochore
Aspect: biological process
Evidence codes: IBA biological aspect of ancestor

Genes annotated directly (1):
- rcc2 (regulator of chromosome condensation 2): involved in, IBA
